negative regulation of quinolinate biosynthetic process
Xenopus laevis, Gene Ontology annotations

Any process that stops, prevents or reduces the frequency, rate or extent of quinolinate biosynthetic process.

Identifier: GO:1904985
Synonyms: down regulation of quinolinate anabolism; down regulation of quinolinate biosynthesis; down regulation of quinolinate biosynthetic process; down regulation of quinolinate formation; down regulation of quinolinate synthesis; down-regulation of quinolinate anabolism
Parent terms: is a negative regulation of biosynthetic process; is a negative regulation of small molecule metabolic process; is a regulation of quinolinate biosynthetic process
Regulates: negatively regulates quinolinate biosynthetic process
Aspect: biological process
Evidence codes: IEA electronic annotation

Genes annotated directly (1):
- acmsd.L (aminocarboxymuconate semialdehyde decarboxylase L homeolog): acts upstream of or within, IEA
